MP:0000914 exencephaly
Mus musculus, Enrichr library MGI Mammalian Phenotype 2017

Set type: genes associated with a phenotype

Genes (182):
Abi1, Alkbh1, Alx3, Ambra1, Amt, Apaf1, Apob, Arfgef2, Por, Arhgap35, Atmin, Atp2c1, Axin2, Bcl10, Bmp2, Bmp7, Bmper, Brca1, C2cd3, Calr, Casp9, Cecr2, Cep41, Cfl1, Cited2,
Cnn3, Crebbp, Ctnnbip1, Cyp26a1, Deaf1, Dlx5, Dlx6, Dnmt3l, Dvl2, Dync2h1, Dynll1, Emg1, Ep300, F2r, Fkbp1a, Fkbp8, Foxp4, Furin, Fuz, Gadd45a, Gldc, Gli2, Cycs, Gnb1, Gpr161,
Grhl2, Grhl3, Gtf2i, Gtf2ird1, Hdac4, Hdac8, Hectd1, Hes1, Hic1, Hmx1, Hsd17b2, Hspg2, Htt, Ift122, Ift140, Ift172, Ift57, Ift88, Inka1, Inpp5e, Intu, Itgb1, Itpk1, Jmjd6, Jun,
Kat2a, Kdm2b, Kdm6a, Kif20b, Kif3b, Kif7, Kmt2b, Lama5, Lamc1, Lias, Lmo4, Lpar1, Lrp2, Lrp6, Luzp1, Map3k4, Marcks, Marcksl1, Mbd4, Men1, Mib2, Mkks, Mks1, Msx1, Mthfd1l,
Mttp, Myh10, Nf1, Nog, Nphp3, Nuak2, Nup133, Nup50, Opa1, Otx2, Palb2, Palld, Patz1, Pax2, Pax3, Pax6, Phactr4, Phgdh, Piga, Pip5k1c, Pitx2, Plxnb2, Psat1, Ptch1, Ptk7,
Ptpn9, Pygo2, Rab23, Rala, Rgma, Ror1, Rpgrip1l, Rpl24, Rpl38, Rybp, Sall1, Sall2, Sall4, Scrib, Scube1, Sec23a, Sema4c, Shroom3, Sirt1, Ski, Slc25a19, Slc39a4, Smad2, Smad5, Smarca4,
Smarcc1, Sowahb, Sp8, Spint2, Sufu, Supt20, Tcf12, Tcf7l1, Tcof1, Tctn2, Tead2, Tfap2a, Tgif1, Tiam1, Tmem107, Tmem67, Trim71, Trp53, Trpm6, Tsc1, Tulp3, Twist1, Vcl, Wdr19, Xrcc2,
Ybx1, Yy1, Zbtb14, Zeb1, Zic2, Zic3, Zic5
